Organism: Gallus gallus
Source: Gene Ontology annotations
Aspect: biological process
Further genes annotated only to more specific terms: 774
Evidence codes: IBA biological aspect of ancestor; IEA electronic annotation; ISS sequence or structural similarity

Genes annotated directly (7):
- A0A8V1AH12: involved in, IBA; IEA
- DPYSL2 (dihydropyrimidinase like 2): involved in, ISS
- PALM (paralemmin): involved in, ISS; ISS PMID:9813098
- PCLO (piccolo presynaptic cytomatrix protein): involved in, ISS
- SH3BGRL3 (SH3 domain binding glutamate rich protein like 3): involved in, IBA; IEA
- SNUPN (snurportin 1): involved in, ISS; IEA
- THY1 (Thy-1 cell surface antigen): involved in, ISS

Genes annotated directly: involved in, IEA (141):
- ABLIM1 (actin binding LIM protein 1)
- CBP2F1 (corneous beta protein family 2 subfamily F member 1)
- CBP5B1 (corneous beta protein family 5 subfamily B member 1)
- EDBETA (epidermal differentiation protein beta)
- CBP2P1C (corneous beta protein family 2 subfamily P member 1C)
- LOC101749463 (uncharacterized LOC101749463)
- P20308
- LOC107054158 (uncharacterized LOC107054158)
- CBP2A1 (corneous beta protein family 2 subfamily A member 1)
- CBP2L1 (corneous beta protein family 2 subfamily L member 1)
- CBP6P1A (corneous beta protein family 6 subfamily P member 1A)
- ANK3 (ankyrin 3)
- CBP3B2 (corneous beta protein family 3 subfamily B member 2)
- LOC121107569
- FMNL2 (formin like 2)
- LOC121107570
- CBP8D2B (corneous beta protein family 8 subfamily D member 2B)
- TNIK (TRAF2 and NCK interacting kinase)
- CAP1
- AGRN (agrin)
- CBP6O1C (corneous beta protein family 6 subfamily O member 1C)
- PAK5 (p21 (RAC1) activated kinase 5)
- CBP1A2 (corneous beta protein family 1 subfamily A member 2)
- BLOC1S6 (biogenesis of lysosomal organelles complex 1 subunit 6)
- TEDC1 (tubulin epsilon and delta complex 1)
- CAP2
- CBP1A7 (corneous beta protein family 1 subfamily A member 7)
- A0A8V0ZLA7
- A0A8V0ZMG0
- ACTBL2 (actin, beta-like 2)
- CBP5C1 (corneous beta protein family 5 subfamily C member 1)
- CBP6Q1I (corneous beta protein family 6 subfamily Q member 1I)
- CBP1B1 (corneous beta protein family 1 subfamily B member 1)
- CBP6P1F (corneous beta protein family 6 subfamily P member 1F)
- A0A8V0ZZB9
- A0A3Q2U7S4
- SEPTIN9 (septin 9)
- CBP1A1 (corneous beta protein family 1 subfamily A member 1)
- CBP6F1 (corneous beta protein family 6 subfamily F member 1)
- A0A8V1AGX7
- ADD1 (adducin 1)
- CBP6A1 (corneous beta protein family 6 subfamily A member 1)
- CBP7E1 (corneous beta protein family 7 subfamily E member 1)
- TLN1 (talin 1)
- CBP4B1A (corneous beta protein family 4 subfamily B member 1A)
- CBP8A1 (corneous beta protein family 8 subfamily A member 1)
- E1C3X5
- A0A8V1A4P5
- CBP1B2 (corneous beta protein family 1 subfamily B member 2)
- CBP3B4B (corneous beta protein family 3 subfamily B member 4B)
- CBP2M1 (corneous beta protein family 2 subfamily M member 1)
- A0A8V1ADX9
- LOC396480
- LOC769139
- A0A8V1AFF4
- A0A8V1ADY3
- VIL1 (villin 1)
- SEPTIN7 (septin 7)
- ABLIM3 (actin binding LIM protein family member 3)
- CBP8V3C (corneous beta protein family 8 subfamily V member 3C)
- P02450
- CBP3A2 (corneous beta protein family 3 subfamily A member 2)
- SVIL (supervillin)
- LMNB1 (lamin B1)
- A0A8V1A9T1
- A0A8V0ZNR3
- CBP2H1 (corneous beta protein family 2 subfamily H member 1)
- LOC121108098 (formin-like protein 3)
- LOC121107574
- ADD3 (adducin 3 (gamma))
- LMNB2 (lamin B2)
- CBP2J1 (corneous beta protein family 2 subfamily J member 1)
- A0A8V1AJ49
- A0A8V1A9J3
- MICAL3 (microtubule associated monooxygenase, calponin and LIM domain containing 3)
- CBP1A3 (corneous beta protein family 1 subfamily A member 3)
- LOC107049128 (actin-85C-like)
- CBP2G1 (corneous beta protein family 2 subfamily G member 1)
- CBP8E1B (corneous beta protein family 8 subfamily E member 1B)
- CBP8A3B (corneous beta protein family 8 subfamily A member 3B)
- SYNE3 (spectrin repeat containing nuclear envelope family member)
- LOC112533192 (uncharacterized LOC112533192)
- LOC121106522
- TUBE1 (tubulin epsilon 1)
- CBP6D1 (corneous beta protein family 6 subfamily D member 1)
- LMNAL (lamin A/C like)
- A0A8V1AA44
- VILL (villin like)
- CBP2K1 (corneous beta protein family 2 subfamily K member 1)
- CBP3A1 (corneous beta protein family 3 subfamily A member 1)
- LOC121113478 (beta-keratin-related protein-like)
- A0A8V1A0P2
- ACTR10L (actin related protein 10-like)
- DIAPH3 (diaphanous related formin 3)
- CBP7K1 (corneous beta protein family 7 subfamily K member 1)
- A0A8V1AFB5
- SEPTIN2 (septin 2)
- CBP2B1 (corneous beta protein family 2 subfamily B member 1)
- CBP2N1 (corneous beta protein family 2 subfamily N member 1)
- A0A8V1AHR0
- CBP8B1 (corneous beta protein family 8 subfamily B member 1)
- ACTG2 (actin, gamma 2, smooth muscle, enteric)
- A0A8V1AEJ5
- LOC431325
- FMNL1 (formin like 1)
- ABLIM2 (actin binding LIM protein family member 2)
- CBP6E1 (corneous beta protein family 6 subfamily E member 1)
- P04458
- CBP8V1B (corneous beta protein family 8 subfamily V member 1B)
- ACTR10 (actin related protein 10)
- ACTA2 (actin, alpha 2, smooth muscle, aorta)
- LOC100858797
- 121107576 (corneous beta protein family 3 subfamily B member 5A)
- CBP6B1 (corneous beta protein family 6 subfamily B member 1)
- CBP6L1 (corneous beta protein family 6 subfamily L member 1)
- CBP6R1D (corneous beta protein family 6 subfamily R member 1D)
- TUBD1 (tubulin delta 1)
- LOC121107573
- CBP2D1 (corneous beta protein family 2 subfamily D member 1)
- LOC121112208
- CBP2Q1M (corneous beta protein family 2 subfamily Q member 1M)
- TUB5A (tubulin, alpha 5)
- PRICKLE1 (prickle planar cell polarity protein 1)
- CBP1A4 (corneous beta protein family 1 subfamily A member 4)
- CDC42BPA (CDC42 binding protein kinase alpha)
- DMTN (dematin actin binding protein)
- 121107573 (corneous beta protein family 3 subfamily A member 4)
- LOC107049717 (formin-like protein 3)
- GAN (gigaxonin)
- A0A8V1A6C9
- LOC426913
- CBP3B1 (corneous beta protein family 3 subfamily B member 1)
- TUBA1A (tubulin alpha 1a)
- CNTNAP1 (contactin associated protein 1)
- A0A8V1A1G3
- SEPTIN6 (septin 6)
- P04459
- P20307
- LOC124418108
- LMNA (lamin A/C)
- CBP2I1 (corneous beta protein family 2 subfamily I member 1)

Genes annotated directly: involved in, IBA (19):
A0A8V0Y811, FGD3, FGD4, LOC107050335, LOC107050638, MAST2, MAST3, MAST4, NAA25, PACSIN1, PACSIN2, PACSIN3, RANBP10, SH3D19, SORBS1, SORBS2, STRIP1, STRIP2, SYNE2

GO term: cytoskeleton organization
A process that is carried out at the cellular level which results in the assembly, arrangement of constituent parts, or disassembly of cytoskeletal structures.
Identifier: GO:0007010
Synonyms: cytoskeleton organisation
Parent terms: is a organelle organization
Child terms with annotated genes: microtubule cytoskeleton organization (395); actin cytoskeleton organization (366); cortical cytoskeleton organization (35); establishment or maintenance of cytoskeleton polarity (3); septin cytoskeleton organization (2); intermediate filament cytoskeleton organization (55); presynaptic cytoskeleton organization (3); postsynaptic cytoskeleton organization (12)
